GOBP_PHOTORECEPTOR_CELL_DEVELOPMENT
Homo sapiens, MSigDB 2026.2.Hs, GO biological process

photoreceptor cell development

Exact source: GO:0042461

Members (28):
VEGFA, CFAP418, RP1, RDH13, ARL3, THY1, BBS4, TMEM216, CDHR1, CEP290, TOPORS, CRB2, NRL, MFSD2A, SAMD7, SAMD11, RAB37, RORB, DZANK1, TULP1, OLFM3, AHI1, FAM151B, TH, RP1L1,
RPGR, MYO7A, PCARE
